Organism: Homo sapiens
Source: ChEA3 tissue library, urinary
Content: genes co-expressed with the factor in samples of this tissue

Co-expressed genes (300):
PFN1P2, DIP2C-AS1, ZNF808, RP11-453N18.1, ZNF611, ZNF562, SMG1P1, SMG1, ZNF321P, ZNF564, DLEU1, LIMD1, FDPSP7, RP5-1021I20.4, B4GALNT2, ADGB, TIGD1, POLR1HASP, TULP4, AP000769.1, RP11-1023L17.1, RP11-8L18.3, SZT2, INO80D, ZNF440,
RSKR, ZNF846, TAOK1, CATSPERB, CTD-2554C21.2, TTC6, SPATA31G1, POU5F2, NPIPB4, ZNF493, USP3, ALOX12P2, SPDYE5, PSMD10P1, RP11-252A24.2, IQANK1, PUS7L, ERVW-1, RP11-646I6.3, VPS13B, ADAM32, OMG, REL, SIDT1, POC1B,
MCTP2, ZNF544, ZNF75BP, CFLAR, ZNF701, TAF1, ADAM20, ZNF280D, TRMT44, NOTCH2NLA, ZNF587B, RP11-420A21.1, USP6NL, HLA-L, ZNF154, ATOSA, ZNF28, SLC35A3, AAK1, RP11-484L7.2, SFT2D2, ZNF799, ZNF525, SETMAR, WHAMMP3,
ZNF814, AC006116.20, CTB-20D2.1, RP1-168P16.3, RP1-315G1.1, LONP2, APOBEC3G, ZNF717, CYP19A1, L3MBTL1, CTC-527H23.1, TPM3P9, ZNF141, ZNF561, ZNF586, FNTA, CA5B, APOL6, CROCCP3, KIF28P, RP11-124L9.1, LINC00680, MLYCD, FRK, GANC,
GPATCH2L, ELK4, ACTR3C, MTERF1, NAIP, CRIPTOP5, FSIP2, AC002429.5, CFAP44, SMG1P3, MLANA, AC002543.2, RP5-1049G16.4, VDAC1P8, ZNF708, NBPF1, ANKRD20A5P, RP3-449O17.1, CDKL5, TET2, AP004289.1, RP11-705C15.2, RP11-849H4.2, ZNF552, ZNF417,
ACOT11, RNF213, MKNK1, AVL9, CTD-2024I7.1, ZNF788P, EMP2, CARD14, RRN3P3, NF1, APOL4, ARAP2, EFCAB3, ZNF765, RP11-793H13.12, CYP3A5, RP11-11M20.2, RP11-351O1.4, RP11-74D7.1, HLA-DQA1, EEF2K, RP11-507K12.1, SPDYE16, LCOR, ZNF345,
GHRL, DDX18P5, ZNF600, DTWD1, RP11-504P24.3, INSL6, ZNF264, DDHD1, SMIM8, RALGAPA2, ZNF320, ZNF559-ZNF177, USP31, ZNF605, ZNF470, THADA, RABGAP1L, RP11-124L9.2, ARL17B, CTD-2311M21.2, SNX18P3, ERVFRD-1, TMC7, TIMM23B, ESR2,
SPDYE10, DUXAP7, SUGT1, SPDYE2, SPG11, ACSF3, IPO5P1, RP11-22B10.3, GS1-124K5.2, FAM47E, TFPI, DMAC2L, NUTM2B, LRRC37B, ZNF37A, NXNL2, GDAP2, ADAD1P2, RP3-520B18.1, CTD-2062A1.2, AC009060.1, SPDYE3, LCLAT1, IGFL4, ZNF813,
ZNF790, NOPCHAP1, ANKMY1, KRR1P1, ZNF571, SERINC5, SRP72P2, ZNF816, ZNF439, ZNF44, RP11-332O19.2, RP11-22C11.1, LRRC37A2, ZNF736, HSD17B2, SERPINA10, C2orf92, RP1-76C18.1, ATF7IP2, ABCA9, RP11-188C12.2, TMEM236, WDR74, SACK1F, VPS13D,
POLR2J2, GS1-165B14.2, NDUFS5P1, CACNB2, NPAS2, GTF2IP12, SCART1, TMEM154, CDC42EP3P1, LRRC37BP1, GTF2IP7, INTU, ZNF252P, RWDD4P1, TPTEP1, CSPG4P12, RP1-283E3.4, TAB3, RP11-473O4.1, EFHC1, HYCC2, ZNF429, SLX4IP, ZNF506, LPP,
FAM241A, RP11-665C16.1, BNIP3P25, ZNF761, GK5, TRIM4, ZNF549, FHAD1, ZNF587, MROH1, TANC2, GSDMB, RP11-556O9.4, CATSPER2, LCN15, RP11-829H16.5, ZNF433, CHFR, LINS1, XRRA1, NADSYN1, NEDD4, SPATA17, INTS6, DIS3L2,
ALPK1, CCDC125, EIF4BP5, FAM186A, ZNF91, RP11-226E21.4, RP11-99A14.1, BAZ2B, ITPRIPL2, AC006461.2, BNIP3P42, SMG1P4, CCDC144A, WASH5P, KYNU, ODF2L, NBPF9, JRK, SLC13A4, ZNF621, EML6, RP11-568K15.1, ZNF675, ARID1B, ARFGEF1

Transcription factor: ZNF442 (zinc finger protein 442)
